ZBTB44 (zinc finger and BTB domain containing 44)
Homo sapiens, ChEA3 tissue library, other lower GI

Content: genes co-expressed with the factor in samples of this tissue

Co-expressed genes (300):
UBE3A, ZBTB41, PTAR1, ZNF12, SMAD4, LTN1, BRAF, STAG2, LNPEP, DNAJB14, BRWD3, SNX13, MED13, NHLRC2, UBA6, MARCHF7, MBTD1, AKAP11, ZNF780B, CAPN7, MIB1, LATS1, ZNF644, RC3H1, MAP3K2,
CASD1, ATF2, XPO4, ALG10B, DCUN1D1, RBM12B, TMEM106B, RASA1, CHD1, SP3, CHML, PIK3CA, ZBTB11, LEMD3, SMARCAD1, VPS54, MKLN1, SNX14, ZNF441, ZNF17, PPIP5K2, ZNF33A, TASOR, ACAP2, PDS5A,
GABPA, KANSL1L, RBM26, WDR36, ZNF654, G3BP1, PHC3, TBL1XR1, FBXO3, NUFIP2, TRIM33, ZC3H11A, SMARCA5, BCLAF1, TENT2, FBXO30, RBM27, EPC2, ZNF354C, RICTOR, DIS3, SENP6, RNF138, STRN, ZDHHC17,
USP33, TMEM168, MATR3, CHIC1, MFAP3, TOP2B, MAP3K7, ZMYM2, AGPS, DZIP3, SMAD5, IREB2, PIK3C2A, ZNF24, SOS1, ZNF736, ZNF148, ZFP62, TMED8, MANEA, TRIM23, OSBPL8, CNOT6L, KLHL9, RPRD1A,
MSL2, KLHL28, MON2, RASA2, HAUS6, IPO11, MINDY3, RBAK, CLOCK, CACUL1, FBXO11, SPAST, RB1CC1, ZNF510, SPAG9, NUP58, AEBP2, ARL5B, SMC6, ZBTB33, CPSF6, PPP6R3, CEP120, YTHDC2, FEM1B,
PJA2, HNRNPU, HCFC2, PCNX4, WASHC4, BRWD1, HS2ST1, RMP64, TNKS2, KLHL24, ZNF655, ARHGAP12, G2E3, SCYL2, AQR, ZFX, UBXN7, ZNF207, ZBTB1, UHRF2, CEP85L, VCPIP1, PTBP2, GPBP1, SMCHD1,
ITCH, PTPN4, HECTD2, RANBP2, MORC3, UBR3, FHIP2A, LIN54, RC3H2, NEDD1, ZNF638, ZDHHC21, FBXL3, PTBP3, APPL1, AGL, ZFYVE16, POT1, CCNT1, AFF4, MAP4K3, RAP2A, GNPDA2, TBCEL, RB1,
SLC30A7, TNPO1, GPR180, PCMTD1, ATP7A, SF3B1, TRPM7, INTS2, RLIM, MYSM1, ZNF484, DDX6, PAXBP1, PGM3, ATP11C, SLC35F5, SLC35A5, DMTF1, N4BP2L2, TRAPPC8, MED23, ARL5A, XPO1, SAMTOR, SPRED1,
SCAF11, ZNF678, NAA30, ZNF721, RANBP6, SLC25A40, YOD1, ADAM10, USP37, PRKD3, PPM1A, HNRNPLL, FRS2, TAS2R14, WDR26, FUBP1, INTS6L, CREB1, ATF7IP, EXOC5, NCBP1, RGPD6, HACE1, KATNAL1, TPP2,
ZFP28, MFN1, MTX3, PPP4R3B, ELMOD2, ZFP1, CLK4, SCFD1, ZNF254, ZNF107, ATAD1, ZZZ3, ZC3H12C, ATAD2B, CNOT6, PLEKHA8, C9orf72, LRP6, SIRT1, DENND4A, BTBD1, DDX17, ZNF181, PUM2, BNIP2,
UBE4A, RNF139, SKIC3, FBXL4, KTN1, USPL1, TOPBP1, ZNF770, JAK2, TAS2R20, BIRC2, RLF, HLTF, LRRC40, NSD3, ZNF75D, RCHY1, CCNJ, CAND1, YES1, C2CD5, ZNF84, ZYG11B, CBR4, MIER1,
ATXN7, SLC25A36, SMIM13, EIF2AK2, STAG1, TOGARAM1, ZFAND4, ZNF184, CRBN, FASTKD2, MAPK8, ZNF782, PIAS2, FMR1, DPP8, PUS7L, EPM2AIP1, ZNF594, SP4, TIA1, UBR1, IBTK, DCP2, SLC25A46, MIER3
